Organism: Macaca mulatta
Source: Gene Ontology annotations
Aspect: biological process
Evidence codes: IEA electronic annotation

Genes annotated directly (1):
- ADPRS (ADP-ribosylserine hydrolase): involved in, IEA

GO term: peptidyl-serine ADP-deribosylation
The removal of ADP-ribose from ADP-ribosylserine.
Identifier: GO:0140290
Parent terms: is a protein de-ADP-ribosylation
